# Retinitis Pigmentosa

Organism: Homo sapiens
Source: Enrichr library DisGeNET
Set type: genes associated with a disease
Resource: https://www.disgenet.org

Genes (408):
AAVS1, ABCA4, ABCG2, ABHD12, ACKR3, ACOX1, ACTN3, ADAM9, ADAMTS18, ADGRV1, ADH7, ADIPOR1, ADRA1A, ADRA2B, AGBL5, AGTPBP1, AHI1, AIFM1, AIPL1, AIRE, ALDH3A2, ALDH7A1, ALMS1, AMACR, AP3B2,
APOB, ARHGEF18, ARHGEF2, ARL13B, ARL2, ARL2BP, ARL3, ARL6, ARPP21, ATF6, ATF7IP, ATXN2, ATXN7, BBIP1, BBS1, BBS10, BBS12, BBS2, BBS4, BBS5, BBS7, BBS9, BCS1L, BEST1, BRS3,
BSG, C1QTNF5, CA4, CACNA1A, CACNA1F, CACNA2D4, CANX, CAV1, CC2D2A, CCDC66, CCN1, CDH23, CDHR1, CEP290, CERKL, CFAP410, CFAP418, CHM, CIB2, CLDN19, CLN3, CLRN1, CLTA, CLU, CNGA1,
CNGA3, CNGB1, CNNM4, CNOT3, CNTF, COA5, COA7, COA8, COG4, COL18A1, COL2A1, COPS5, COQ2, COQ8B, CORD8, COX10, COX14, COX15, COX20, COX6B1, CP, CRB1, CRB2, CRX, CST3,
CTNS, CTSD, CTSS, CWC27, CXCR6, CYBB, CYGB, CYP4V2, DCUN1D1, DHDDS, DHX16, DHX38, DNMT3A, DRAM2, DUSP6, DYNLT3, EDNRA, EEF1A2, EFTUD2, EGF, EIF4EBP1, ELN, ELOVL4, EPO, ERCC3,
ERCC6, ERCC8, ERG, EYS, FAM161A, FASTKD2, FBN2, FGF10, FGF18, FGF2, FGF5, FGFR2, FLVCR1, FOXRED1, FSCN2, GDNF, GGCX, GNAT1, GNPTG, GPR42, GRIN2B, GRK1, GRK7, GRM2, GSN,
GSS, GUCA1A, GUCA1B, GUCA2A, GUCY2D, GUCY2EP, H6PD, HADHA, HCCS, HDAC4, HGSNAT, HK1, HMOX1, HMX1, HSD11B1, HSD17B6, HSP90AA1, IDH2, IDH3A, IDH3B, IFNG, IFT140, IFT172, IFT27, IFT54,
IFT74, IL1B, IMPDH1, IMPG2, INS, INVS, IQCB1, IQGAP1, JAG1, KIDINS220, KIZ, KL, KLHL7, LAMC2, LCA5, LPAR2, LPCAT1, LRAT, LSM2, LZTFL1, MAK, MAPKAPK3, MAPRE3, MBP, MERTK,
MFRP, MFSD8, MIR20A, MIR372, MKKS, MKS1, MMACHC, MSR1, MSTN, MT-ATP6, MT-CYB, MT-TN, MT-TS1, MT1B, MT2A, MTTP, MVK, MYC, MYO7A, NDUFA10, NDUFA12, NDUFA2, NDUFA9, NDUFAF2, NDUFAF6,
NDUFS3, NDUFS4, NDUFS7, NDUFS8, NEK2, NGF, NMNAT1, NPHP1, NPHP3, NPHP4, NR2E3, NRG4, NRL, NRP1, NT5C2, NTF3, NXNL1, NYX, OFD1, OPN1LW, OPN1MW, OTC, OTX2, PANK2, PCARE,
PCDH15, PDE6A, PDE6B, PDE6G, PDZD7, PET100, PEX1, PEX10, PEX11B, PEX12, PEX13, PEX14, PEX16, PEX19, PEX2, PEX26, PEX3, PEX5, PEX6, PEX7, PHYH, PHYHIP, PIK3CB, PIK3CD, PIK3CG,
PITPNM3, PLA2G10, PLIN2, PLXNA2, PMM2, PNPLA2, PNPLA6, POC1B, POGZ, POMC, POMGNT1, PRCD, PRH2, PRKCG, PRNP, PROM1, PRPF3, PRPF31, PRPF4, PRPF6, PRPF8, PRPH, PRPH2, PRSS27, PTEN,
PTPRC, RAB28, RAB8A, RANGAP1, RASGRF1, RAX2, RBM45, RBP3, RBP4, RCBTB1, RCC1, RCVRN, RDH11, RDH12, RDH5, REEP6, RGR, RHO, RIMS1, RLBP1, RNU1-1, ROM1, RP1, RP1L1, RP2,
RP9, RPE65, RPGR, RPGRIP1, RRH, RTN4R, SAG, SAMD7, SAR1A, SAR1B, SCAPER, SCO1, SDCCAG8, SDHA, SDHAF1, SDHD, SDS, SEMA4A, SEMA6A, SERPINF1, SFRP2, SH2B1, SLC19A1, SLC19A2, SLC2A4RG,
SLC35A2, SLC6A6, SLC7A14, SLU7, SMC1A, SMC3, SMN1, SNRNP200, SNRPN, SNURF, SOD1, SOD3, SOS1, SPATA7, SPP1, SSTR4, STATH, STC1, STMN1, SURF1, SYNJ1, TACO1, TENT5A, THBS1, TIMP2,
TIMP3, TLR4, TOPORS, TRIM32, TRIM37, TRNT1, TST, TTC8, TTLL5, TTPA, TUB, TULP1, TULP2, TUT1, UNC119, USH1C, USH1E, USH1G, USH2A, USP11, VCP, VEGFA, VPS13B, WDPCP, WDR19,
WFS1, WHRN, WNT3A, ZBTB38, ZDHHC24, ZNF132, ZNF408, ZNF513
